Organism: Homo sapiens
Source: Enrichr library ARCHS4 TFs Coexp
Set type: genes whose expression correlates most with the named gene across public RNA-seq samples
Resource: http://amp.pharm.mssm.edu/archs4

Genes (299):
SERF1B, TMEM116, HACD3, GTF2IP7, DYNAP, AP006285.1, KLHL7, RP11-15G8.1, CEP19, NAE1, SRSF10, RRP15, MYEF2, RP4-635E18.9, SALL4, ZNF486, ZNF442, CHMP2A, ZNHIT3, DRAXIN, TRIM36, ELOVL6, ZNF649, MRLN, WDR48,
ELP4, ZNF91, ZNF627, FAM229B, DNMT3A, AMN1, ZNF334, RAD52, L1TD1, BEX4, ZNF559-ZNF177, SRSF3, JAKMIP2, CBR4, ZNF99, ZNF397, SCG3, FAM117B, C1orf167, DCP2, APC, TRIM59, ZFP42, KCNH7, ZNF568,
ZNF626, PRPF40A, TET1, LIN7C, RP11-551L14.4, ZNF660, CTD-2554C21.2, GET1, ST8SIA2, ZNF382, CSNK1A1, SOX11, ZBTB25, MOB4, SLC30A2, ZNF69, METTL14, ZNF708, TVP23C, ZNF43, PSPHP1, SUZ12P1, CNOT7, ZNF286B, EIF1B,
SNCAIP, SMARCE1, C2orf92, NR6A1, NFYB, HMGN3, SMU1, PAFAH1B2, GDAP1, ACOXL, ZNF829, OR4A14P, UBE2Q2P2, ZDHHC15, MARCHF6, NDUFA5, MBIP, GPBP1, CASP3, ZNF850, ZNF738, PTGES3L, PCDHA9, RP1-76C18.1, CRIPTO3,
RSPRY1, SNTG1, SRP9, AASS, PCDHA10, ZNF462, TBL1XR1, NLGN4X, KBTBD6, DCX, KRABD4, ZNF730, PTBP2, N4BP2, CTC-359D24.3, CRIPTO, ZNF566, DTWD1, SPATA6L, C18orf54, NBEA, ZNF585A, NUDCD2, STRN3, DNAJC18,
POU2F1, ZSCAN30, EIF4E, CRMP1, RIMKLB, ARL17B, CD200, NUDT3, SGSM1, HSDL1, SUMO1, TIA1, RP11-58E21.1, ZNF737, MARK1, RP11-266I3.1, GTF2IP11, KCTD6, RP11-217O12.1, EIF4EP2, DZANK1, TUBB2BP1, ZNF260, LRRTM4, KMT2E,
THAP6, RP11-307A17.2, RO60, TERF1, OTUD6A, ZNF793, ACVR2A, TMSB15A, PCDHB2, G2E3, WDR17, AASDHPPT, CHD7, LINC02210, BRD3, PGAP1, HSCB, ZNF121, RBBP4, SOX4, ANKRD10, MDS2, GLB1L3, AC110926.4, FUBP1,
WSB1, FZD3, PKD2L2, LCTL, CBX5, GABRB3, LLNLF-187D8.1, TUBA1A, GSTA4, ZNF286A, DPYSL2, ZNF140, ZNF426, RNF222, ETNK1, SETBP1, SBNO1, GABARAPL2, STMN1, WNK3, IZUMO2, UBE2E3, HDAC2, FNBP1L, MRPS31P5,
LRRC49, PXYLP1, DDX5, MAP2, RPL3P2, TLK1, ARID4A, RP3-449O17.1, DAAM1, SERF1A, ZNF781, HCAR1, ZNF570, KLC3, ZNF665, LYRM7, ZNF826P, CCDC38, ZNF292, UBE2V2, SINHCAF, FAM161A, PCDH11Y, MAPK1IP1L, LRRC74BNL,
TSPYL1, TSEN2, NREP, MTPAP, PFN2, IFT81, ZNF620, CTC-479C5.12, YWHAQP5, TUBB2B, SSBP2, ZNF280B, RSBN1L, ZBTB8B, DZIP3, GRM6, ZNF93, TMEM105, ST6GAL2, SANBR, RP11-74M13.4, AP006285.2, ZNF770, NOL4L, ZNF891,
RP11-313J2.1, IDH1, ZNF559, ZNF814, CTD-3214H19.4, EXOSC8, ZNF195, ZNF254, RUFY2, GULP1, FGF13, AL365202.1, SUMO2, ANKRD46, MORF4L1, ZNF677, SNRPN, YAE1, AKAP9, OLA1P3, ZNF157, ZNF100, SKIDA1, C9orf72, RP11-342L8.2,
MRPL42, BTF3L4, ZFP82, ZNF345, ATRX, TP53BP1, NANOG, LDHAL6CP, ZNF226, BCL2L14, KDM5B, SMARCE1P2, CCNJ, ST18, ZNF714, SKP1, ADD2, ZNF532, VBP1, VASH2, ZNF791, ZNF141, MLLT11, CALM2

Gene list: ZNF253 human tf ARCHS4 coexpression
